# Absent Head Fold MP:0012724

Organism: Mus musculus
Source: Enrichr library MGI Mammalian Phenotype Level 4 2024
Set type: genes associated with a phenotype
Resource: http://www.informatics.jax.org/

Genes (37):
- Rab11a (RAB11A, member RAS oncogene family)
- Fastkd5 (FAST kinase domains 5)
- Mrps18c (mitochondrial ribosomal protein S18C)
- Mrpl3 (mitochondrial ribosomal protein L3)
- Ndufa9 (NADH:ubiquinone oxidoreductase subunit A9)
- Strn3 (striatin, calmodulin binding protein 3)
- Taf13 (TATA-box binding protein associated factor 13)
- Actr8 (ARP8 actin-related protein 8)
- Hlcs (holocarboxylase synthetase (biotin- [propriony-Coenzyme A-carboxylase (ATP-hydrolysing)] ligase))
- Isca1 (iron-sulfur cluster assembly 1)
- Mrpl44 (mitochondrial ribosomal protein L44)
- Ube2m (ubiquitin-conjugating enzyme E2M)
- Nars2 (asparaginyl-tRNA synthetase 2 (mitochondrial)(putative))
- Nodal (nodal growth differentiation factor)
- Elof1 (ELF1 homolog, elongation factor 1)
- Cenpo (centromere protein O)
- Dolk (dolichol kinase)
- Ipo11 (importin 11)
- Sdhaf2 (succinate dehydrogenase complex assembly factor 2)
- Sptssa (serine palmitoyltransferase, small subunit A)
- Washc4 (WASH complex subunit 4)
- Mars2 (methionine-tRNA synthetase 2 (mitochondrial))
- Ska2 (spindle and kinetochore associated complex subunit 2)
- Smad2 (SMAD family member 2)
- Borcs6 (BLOC-1 related complex subunit 6)
- Tpk1 (thiamine pyrophosphokinase)
- Mrpl22 (mitochondrial ribosomal protein L22)
- Clpx (caseinolytic mitochondrial matrix peptidase chaperone subunit)
- Ccdc59 (coiled-coil domain containing 59)
- Ndufs8 (NADH:ubiquinone oxidoreductase core subunit S8)
- Ap2s1 (adaptor-related protein complex 2, sigma 1 subunit)
- Trit1 (tRNA isopentenyltransferase 1)
- Bcs1l (BCS1 homolog, ubiquinol-cytochrome c reductase complex chaperone)
- Ylpm1 (YLP motif containing 1)
- Timm22 (translocase of inner mitochondrial membrane 22)
- Ddx59 (DEAD box helicase 59)
- Glrx3 (glutaredoxin 3)
